# CHRNB2

Organism: Homo sapiens
Source: miEAA, miRTarBase mature

microRNAs (13):
hsa-miR-1291, hsa-miR-30c-1-3p, hsa-miR-30c-2-3p, hsa-miR-3192-5p, hsa-miR-4292, hsa-miR-514b-5p, hsa-miR-6731-5p, hsa-miR-6775-3p, hsa-miR-6788-5p, hsa-miR-6791-5p, hsa-miR-6873-5p, hsa-miR-6878-5p, hsa-miR-8085
